# ZNF829 (zinc finger protein 829)

Organism: Homo sapiens
Source: ChEA3 tissue library, osteoblast
Content: genes co-expressed with the factor in samples of this tissue

Co-expressed genes (300):
ADGRG2, BLOC1S6, ITK, AL023806.1, ADGRF1, CYB5R4, RPAP2, PRDM7, DCDC1, MTRFR, GADL1, HTN3, ATP10B, IGSF6, NWD1, NOPCHAP1, RP1-76C18.1, RP5-1000K24.2, FRK, FAM228B, KIAA2012, OLA1P3, NCKAP1L, ATP9B, TOGARAM2,
RP11-169L17.3, UNC80, LINC02898, HLA-DQA1, SLFN12L, RP11-536C10.3, RDH16, CHP2, ZNF850, AKR1B15, ZNF19, ZNF670-ZNF695, RP11-719K4.7, CYP1A2, TMEM212, REL, ZNF675, E2F3P2, ALOX12P2, LRRC57, KLRD1, HELB, FAM135B, MIPOL1, RP11-188P8.3,
ZNF766, FAM47E, ZNF519, REDIC1, MGAT4C, GALR1, DNAH2, GRHL2, RP11-307A17.2, MYLK3, AL596220.1, KIR3DX1, CFAP221, IYD, STK33, SPINK9, ADGRD2, TCEANC, MUC5B, RP11-526A4.1, FAM241A, WDPCP, ZNF713, SLC14A2, NOS1,
KIAA1328, PTCHD1, RP11-720N19.1, HNRNPA1P54, ACSM2A, RP11-153I24.5, DPY19L2P2, CFAP107, CHRNA7, SRARP, PTPN7, USP8, C4BPB, HCAR1, ZBTB8B, SSTR2, FSIP2, HTN1, KRT18P1, NCMAP, NUGGC, ZC3H11D, IGFL4, IGHVII-20-3, SACK1F,
YBX1P7, SPN, RP11-221H10.1, NPAP1, GRIN2B, ASB3, SEC14L6, TMEM182, LRRC74B, CCDC125, PDE6A, MTPAP, CCDC30, KPNA5, ZNF383, RP11-398A8.1, CYP3A5, L2HGDH, POTEC, HBM, SULT1B1, FCN1, CCDC122, MRPS17P1, C12orf60,
SLC24A4, ASTN2, EPPIN, SIDT1, RGR, MTCO1P4, RP11-399F4.1, RP4-717M23.2, CFAP97D1, PCBD2, ANXA13, TTC7B, SLC24A1, RNF125, TVP23A, CFTR, MCF2L2, RP11-346C16.6, PARP11, PLEKHD1, HP, STK31, HTRA4, ATXN3, CALB1,
FGF13, MORC4, RP11-74M13.4, NPFFR1, PPP5D1P, MACC1, RASEF, RP11-402K9.1, VWA5B1, RP1-85D24.3, DNAJC19P6, RP11-308D16.2, GUSBP3, CA5A, ZNF891, RSU1P2, TNFRSF9, GYG2P1, FAM221A, IGKV1-33, RP11-116O11.2, SLC35E3, ACOXL, CTCFL, ZNF26,
RP11-153M7.3, RP1-274L7.4, ZNF483, LST1, ORC4, TPH2, MAB21L3, RP11-589C21.1, CYSLTR1, SLC6A20, CDH7, FTO, RP11-347H15.1, BCL2L14, CLEC3A, TSBP1, CR1, RP11-12A20.6, OR11H1, TMEM213, ZNF611, ZNF382, MOBP, LIN28A, TTC6,
TMPRSS4, SIGLEC11, RP11-1023L17.2, MTFMT, SV2B, CYP4F8, CD84, KCNJ5, A2ML1, SCNN1G, C16orf82, MTO1, LY9, RP5-1063M23.3, TMCO5A, OPRD1, PLIN5, OPHN1, RP11-25J3.2, SYNJ2BP, GFI1B, AC002486.2, AKIRIN2P1, IGKV1OR22-1, IPPKP1,
RP11-124L9.2, RP11-10O17.1, IQCF3, DDX25, AGBL1, TMC2, SPATS1, TCEAL4P1, SLC27A5, KB-1562D12.2, RP11-568G20.2, SPP2, RP11-748L13.2, NEDD4, NANOG, AC008072.1, AKR1D1P1, GRAMD4P3, TMEM225, F2RL3, NMNAT1, HMGB3P18, FYB2, GNRHR2, ZNF562,
CD163, SMIM31, AC073065.3, GDA, SAG, AC073333.1, CCL22, CFAP54, CTD-2022H16.1, MTND4P11, CFAP92, RP11-586D19.1, RP13-643D4.1, RPS6KA5, DUOX1, GRM6, CTD-2521M24.4, LILRA2, ZNF554, CFAP74, PCDHA4, FAM153B, TMPRSS3, FUT1, AP005901.1,
AC156455.2, PTH2R, RP4-682E18.1, SYT17, REXO1L1P, CAPS2, PRSS40A, SRGAP3, SLC7A15P, TBC1D8B, ZC3H12D, ZNF652P1, MUC17, DUX4L17, FCRL2, SCIMP, INSL6, SLC28A2, CYP8B1, KCNV1, USP17L27, USP17L28, USP17L29, USP17L30, PDE1B
